# PMC11200984__F6

Organism: Homo sapiens
Source: Harmonizome dataset PFOCR Pathway Figure Associations 2024
Set type: pathway
Association: protein-pathway associations extracted from figures in published literature
Measurement: association by literature curation

Action of Isoflavone Derived from Soy-Based Tempeh as an Antioxidant and Breast Cancer Inhibitor via Potential Upregulation of miR-7-5p: A Multimodal Analysis Integrating Pharmacoinformatics and Cellular Studies (Pathway Figure Optical Character Recognition, )

Genes (13):
ABCC1, BAX, CDK1, EGFR, IGF1R, MTOR, PARP1, PTEN, ROS1, SMAD2, SMAD3, SMAD4, STAT3

Study: PMC11200984
Link: https://pfocr.wikipathways.org/figures/PMC11200984__F6.html
